Curated Gene Ontology annotations of one organism
Evidence codes: ISS sequence or structural similarity

mitochondrial inner membrane (cellular component, GO:0005743)
- MT-CYB (Cytochrome b): located in, ISS

Organism: Alca torda
